CC 1P33 UP
Homo sapiens, SignatureDB (Staudt laboratory)

Genes (290):
ABCB4, ABCC4, ABHD6, ACTR3B, ADCY3, AFF1, AKAP1, AKAP5, AKT1S1, ALCAM, ALDH18A1, ALDOC, AMPD3, ANKRD33B, ANKRD37, APEX1, APRT, ARHGAP24, ARID3B, ARID5A, ARMCX3, ATP5MC1, BATF, BCL2A1, BCL3, BHLHE40, BID, BIRC3, BMI1, BABAM2, CAD, CALR, CCDC107, CCDC86, CCL22, CCR6, CCR7, CD320, POLR1G, CD40, CD72, CD82, CD83, CD86, CDK5R1, CHCHD4, CHD1, CIITA, UTP4, CLCF1, CLN5, CR2, CRELD2, CREM, CTSA, CTSC, CTSH, CYBA, CYB561A3, CYFIP1, CYTH4, DCTD, DCTPP1, DDIT4, DDX21, DHCR7, DHODH, DUSP10, DUSP2, DUSP7, EBI3, EEF1E1, EGR1, EGR2, EGR3, ERP44, EVL, EXTL2, FABP5, NIBAN1, FAM162A, MCRIP2, FASN, FYCO1, FYN, G6PC3, GATM, GNL3, GPR132, GPR183, GPR65, GRAMD2B, GRN, GRWD1, GVINP1, HEG1, HIVEP3, HOOK2, HSP90B1, HSPA5, HSPE1, HVCN1, ICAM1, IDE, IER2, IER5, IFI30, IFRD2, IKBKE, IL18R1, IL27RA, IL2RB, IL2RG, IL4I1, IL6ST, IMMP2L, INF2, INSIG1, INVS, IPO4, IQSEC1, IRF2BP2, IRF4, JARID2, JUNB, KAT2A, KCTD12, KDM6B, KLF10, KYNU, CERS6, LCK, LGALS9, LMO2, LPIN1, NRROS, LRRK2, LTA, LTV1, LY75, ETFRF1, MANF, MAP3K8, MAPKAPK3, MAST3, MDN1, METTL1, NTMT1, MFSD2A, MIDN, NIFK, MOGS, MREG, MTAP, MYBBP1A, MYC, NAB1, NAB2, NAF1, NAT10, NBEAL2, NDUFAF4, NSMF, NFKB2, NFKBIA, NFKBID, NFKBIE, NFKBIZ, NHP2, NOC2L, NOL10, NOLC1, NOP16, NOP2, NOP56, NR4A1, ORAI1, PDCD4, PDIA4, PDIA6, PER1, PER2, PES1, PEX10, PHF1, JADE2, PHLDA1, PIGY, PLEK, PLK3, PLSCR1, PNPO, POGLUT1, POLR1A, POLR3E, POU2F2, PPA1, PLPP1, PPARGC1B, PPP1R14B, PPRC1, PRDM1, PRMT3, PSME2, PSMG4, PTPN6, PTPRE, RALGDS, RASAL3, RCN1, REEP3, REL, RELB, RFX5, RGS1, RHOF, RILPL2, RIOK2, ROGDI, RPP40, RRP12, RRP15, RRP1B, RSAD1, RUNX3, SAMSN1, MSMO1, SDC4, SEMA7A, SIGMAR1, SIPA1, SLAMF1, SLC15A3, SLC16A6, SLC23A2, SLC25A19, SLC2A3, SLC2A6, SLC39A14, SLC3A2, SLC50A1, SNHG12, SNHG3, SNORD104, SNX11, SOAT1, SRM, SSR4, ZNRD2, ST3GAL5, STAT1, STAT6, SUB1, SYNGR2, TAPBP, TBL3, TET2, TFRC, TLCD1, TMC6, TMEM109, TNF, TNFAIP3, TNFRSF13C, TNFRSF18, TNFSF9, TOP1MT, TPP1, TRAF3, TRAF4, TRAPPC5, TRMT61A, TRNT1, TSEN2, TSPAN31, TSPAN33, TXLNA, UBE2D1, UNC119, URB1, UTP15, VASP, WDFY4, WDR89, ZBTB8A, ZC3H12A, ZFP36L1, ZMIZ2, ZNHIT6, ZSWIM6
